Organism: Homo sapiens
Source: ChEA3 tissue library, lung
Content: genes co-expressed with the factor in samples of this tissue

Co-expressed genes (300):
IL2RG, FYN, IL16, GNG2, DEF6, TXK, PRKCH, CD247, RP11-61L23.2, INPP5D, RASSF5, GIMAP7, PLEKHF1, TRBC1, IL2RB, CST7, SNAI3, LSP1, CD53, ARHGAP25, GNLY, MAT2B, SASH3, CD244, RP11-705C15.2,
PRF1, RASAL3, ARHGEF3, PIM2, SKAP1, GIMAP4, ITGB7, IRF2, PTPN7, TAP1, AOAH, LCP1, IL27RA, PRKCQ, CRLF3, RASSF1, CD96, RAC2, IFITM1, GIMAP1, S1PR4, GIMAP1-GIMAP5, ARHGAP9, PYHIN1, TRGV9,
PTGER2, CMTM3, NKG7, KMT2E, PIK3IP1, FCMR, GYPC, CDC42SE2, SLC71A1, NPRL2, RP11-75L1.2, SH2D2A, IGHV1OR15-1, RP11-294C11.4, LCK, STK17A, LPXN, DENND2D, SELPLG, CLEC2B, EOMES, FGD3, STAT4, GPR68, SP140,
TRIM21, IKZF1, SH2D1A, PVRIG, ACAP1, PABPC1P10, TNFRSF1B, NHERF1, MATK, RP4-742C19.12, PSTPIP1, CYFIP2, RAB8B, APOBEC3G, SIGLEC17P, KLRK1, TERF2IP, FASLG, PTK2B, BTG1, IGFLR1, P2RY10, TBX21, PTPRC, P2RY8,
RP11-23J18.1, TBC1D10C, GIMAP5, SAMD3, GFI1, PTPN22, RCSD1, S1PR5, HLA-A, CD48, SNX20, EVI2A, LTB, HLA-T, ORAI1, PTGDR, ADAM8, SLA, DUSP2, TRGC1, ADGRG5, CNOT8, DENND1C, RP11-640N20.1, STN1,
ITGA4, ITGB2, RHOH, PIM1, MOB3A, TOMM20P2, PTPRCAP, CBLB, CTSW, NFATC2, TRGV7, RETREG3, KLRF1, GPR174, MAP4K1, PTPN4, TMIGD2, IL21R, ABI3, HMGN4, GIT2, GZMH, CD300A, RASGRP1, PPP3CC,
LEPROTL1, SH2D1B, TIGIT, TRBC2, TRAF3IP3, ACTL10, HLA-B, IL24, RNF4, ARRDC5, APBB1IP, GZMB, SARAF, SLAMF7, ID2, ISG20, GIMAP6, TRAT1, RAB9A, MFNG, PSMB10, RNF166, CD7, AC013264.1, NCR3,
CCL4, KLRC3, FGFBP2, LY9, TRAC, FCRL3, SYTL3, ARL4C, PLAC8, FTH1P22, MOAP1, HCLS1, PRMT9, PIK3CD, GATA3, DUSP10, TNFRSF18, CIDEB, TREX1, TRGC2, IL12RB2, TCF7, UBE2D3, IL10RA, DUSP8P5,
PRR5L, CCDC69, TTC38, PPP2R5C, STK4, JAK3, RPS3AP4, CALHM2, PNRC1, KLRG1, ITGAL, KIR2DL4, RUBCN, MYO1G, CD2, AC125232.1, CLEC2D, ZAP70, JAK1, CREM, SIT1, CORO1A, GBP2, PRKACB, ASB2,
RPA2, APMAP, TAPBP, TRDC, RGS14, LIMD2, RP1-161C16.1, CD200R1, ADGRE5, STK10, BLOC1S4, CXCR4, JAKMIP1, HERPUD2, GPR65, CD79B, ZNF420, KLRC1, SHISA5, AL078584.1, TANK, SCML4, CBLL1, KLRB1, ARPC2,
PTGER4, ELMO2, GOLGA7, ITM2A, CEP85L, HLA-C, RP11-217O12.1, DAXX, ARHGDIB, KLRC4, CD69, CARINH, GZMM, ARHGAP45, PIK3CG, ARID5A, TRGV5P, TRGV5, ZNF14, FGFR1OP2, UBE2L6, BTN3A1, ICAM3, ARHGAP15, NLRC3,
KIR3DL1, MCUB, PPP1R16B, CXCR6, CD3E, GIMAP2, TRGV10, TOX, GTF2B, TGFBR3, PITPNC1, ARF6, GABPB1, CTD-2158P22.4, PDCD4, BTN3A3, GNGT2, GZMA, R3HCC1L, KLHL28, TRAV8-3, RP11-815I22.1, STK17B, CTD-2192J16.20, GPR18

Transcription factor: ZNF671 (zinc finger protein 671)
